Abnormal Renal Tubule Epithelial Cell Primary Cilium Morphology MP:0011066
Mus musculus, Enrichr library MGI Mammalian Phenotype Level 4 2024

Set type: genes associated with a phenotype
Resource: http://www.informatics.jax.org/

Genes (13):
Alms1, Arhgap35, B9d1, Tmem67, Glis3, Pkhd1, Wwtr1, Nphp3, Ift88, Mks1, Cc2d2a, Bbs4, Inpp5e
